Phenotype: Atherosclerosis
Species: Homo sapiens
Database: Human Phenotype Ontology gene annotations
Description: A condition characterized by patchy atheromas or atherosclerotic plaques which develop in the walls of medium-sized and large arteries and can lead to arterial stenosis with reduced or blocked blood flow.
Identifier: HP:0002621
Synonyms: Atherosclerotic cardiovascular disease; Narrowing and hardening of arteries
Parent terms: is a Arteriosclerosis
Child terms with annotated genes: Coronary artery atherosclerosis (58); Foam cells (16); Precocious atherosclerosis (10); Accelerated atherosclerosis (8); Cerebral artery atherosclerosis (6); Aortic atherosclerotic lesion (9); Atherosclerotic lesion (1)

Genes with this phenotype in their diseases (20):
- ABCA1 (ATP binding cassette subfamily A member 1): Tangier disease (OMIM:205400); Apolipoprotein A-I deficiency (ORPHA:425, very frequent)
- AGXT (alanine--glyoxylate aminotransferase): Primary hyperoxaluria type 1 (ORPHA:93598, very rare)
- ALMS1 (ALMS1 centrosome and basal body associated protein): Alstrom syndrome (OMIM:203800)
- ANGPTL6 (angiopoietin like 6): Familial cerebral saccular aneurysm (ORPHA:231160, frequent)
- ANTXR1 (ANTXR cell adhesion molecule 1): GAPO syndrome (ORPHA:2067, occasional)
- APOA1 (apolipoprotein A1): Apolipoprotein A-I deficiency (ORPHA:425, very frequent)
- COL3A1 (collagen type III alpha 1 chain): Familial cerebral saccular aneurysm (ORPHA:231160, frequent)
- ENG (endoglin): Familial cerebral saccular aneurysm (ORPHA:231160, frequent)
- GGCX (gamma-glutamyl carboxylase): body skin hyperlaxity due to vitamin K-dependent coagulation factor deficiency (OMIM:610842, 1/5); Body skin hyperlaxity due to vitamin K-dependent coagulation factor deficiency (ORPHA:91135, frequent); Hereditary combined deficiency of vitamin K-dependent clotting factors (ORPHA:98434, occasional)
- HGD (homogentisate 1,2-dioxygenase): Alkaptonuria (ORPHA:56, occasional)
- LCAT (lecithin-cholesterol acyltransferase): Fish-eye disease (ORPHA:79292, occasional)
- LDLRAP1 (low density lipoprotein receptor adaptor protein 1): hypercholesterolemia, familial, 4 (OMIM:603813)
- LMNA (lamin A/C): Autosomal semi-dominant severe lipodystrophic laminopathy (ORPHA:280365, frequent); Hutchinson-Gilford progeria syndrome (ORPHA:740, frequent); familial partial lipodystrophy, Dunnigan type (OMIM:151660); 1 more
- PPARG (peroxisome proliferator activated receptor gamma): PPARG-related familial partial lipodystrophy (ORPHA:79083, frequent)
- SMARCAL1 (SNF2 related chromatin remodeling annealing helicase 1): Schimke immuno-osseous dysplasia (ORPHA:1830, frequent)
- TGFBR3 (transforming growth factor beta receptor 3): Familial cerebral saccular aneurysm (ORPHA:231160, frequent)
- THSD1 (thrombospondin type 1 domain containing 1): Familial cerebral saccular aneurysm (ORPHA:231160, frequent)
- VKORC1 (vitamin K epoxide reductase complex subunit 1): Hereditary combined deficiency of vitamin K-dependent clotting factors (ORPHA:98434, occasional)
- WRN (WRN RecQ like helicase): Werner syndrome (ORPHA:902, frequent)
- ZMPSTE24 (zinc metallopeptidase STE24): Hutchinson-Gilford progeria syndrome (ORPHA:740, frequent)

Genes in whose patients this phenotype was looked for and not seen (1):
- BANF1 (barrier to autointegration nuclear assembly factor 1): Nestor-Guillermo progeria syndrome (OMIM:614008, 0/2)

Further genes annotated to more specific terms (67):
ABCC6 ABCG5 ABCG8 ACTA2 ADIPOQ APOA2 APOA5 APOB APOE ASAH1 BRCC3 CELA2A CEP19 CSF2RA CSF2RB CYP27A1 CYP7A1 EFEMP2 ELN EPHX2 ERCC6 ERCC8 ESR1 FBN1 FOXE3
GHR GLB1 GPIHBP1 HEY2 HLA-DRB1 LAMB2 LDLR LIPA LIPC LOX LRP6 MAT2A MEF2A MFAP5 MYH11 MYLK NEU1 NOTCH3 NPC1 NPC2 NSDHL PCSK9 PIK3CG PNPLA2 PPP1R17
PRKG1 RBSN SERPIND1 SLC6A1 SLC6A11 SMAD2 SMAD3 SMAD4 SMPD1 TGFB2 TGFB3 TGFBR1 TGFBR2 THSD4 XYLT1 XYLT2 ZNF687
